GO term: pseudouridine 5'-phosphatase activity
Species: Gallus gallus
Database: Gene Ontology annotations
Description: Catalysis of the reaction: pseudouridine 5'-phosphate + H2O = pseudouridine + phosphate.
Identifier: GO:1990738
Parent terms: is a phosphatase activity
Aspect: molecular function
Evidence codes: IEA electronic annotation

Genes annotated directly (1):
- PUDP (pseudouridine 5'-phosphatase): enables, IEA
